Gene set: PMC5617412-oncotarget-08-61133-s002.xls-Diff Data CNN SC Vs Vec SG UP-Unnamed 16
Species: Homo sapiens
Database: Enrichr library Rummagene signatures
Study: PMC5617412
Set type: gene sets mined from supplementary tables of open-access papers
Resource: https://rummagene.com/

Labelled up (168):
BUB1 NIF3L1 ZDHHC21 PPHLN1 TSPYL4 STAG1 PPP2R2A GPRC5A ATG16L1 TUBB2B ASF1A PDE7A KIAA1671 PLXNA1 ARPC5 UNG USF2 ZDHHC6 CNN3 NIPAL3 SAMD4A CPA4 CLCN4 MAP1LC3B UBASH3B
CNOT7 RAB23 SP140 PLAGL1 ANKRD9 NFIB CKB CCN2 PIK3CD FGGY MAT2B KCTD14 DNAJB6 CNKSR3 SMOC1 CCDC3 TMEM200A MAP1LC3B2 ARF1 EDN1 CENPO ITGB1 LURAP1L POLR2D TPM1
SEC24A LYPD1 ANKRD46 MED21 ARF6 DIPK1B RYK SP140L ASPH HDAC7 CD274 PRKCA SEC23A BCL10 CCDC77 PRSS23 RALB CCN1 USP40 ANGPT1 SOX3 IGF2 ALKBH5 NR2F2 PRC1
FJX1 PPP4C LMAN2L CPEB2 TRIM8 SLC39A10 CYRIB SMNDC1 EEF1A1 PPM1A H1-10 PDIA4 VRK3 MAEA TRAM2 DDX41 RNF144B RHNO1 CDC25A AGTR1 F2RL2 RCAN3 RBM39 PPP4R3A FOXA1
RNF150 PPP1R9A PSAT1 ZEB2 HOXB2 LGMN OR10AD1 HLTF CCDC50 ACVR1 EIF4G2 KIF21A MAP3K20 MAPK1IP1L EEF1A1P5 KDM6A CCNC WDR45B F3 REEP5 PTPN21 TASOR BIRC5 SFMBT1 DUSP22
DESI1 GOLPH3 PPM1B PLEKHA7 DUSP6 TBC1D4 MINPP1 SEC16A PDIA6 SAC3D1 COL9A3 HEXB ATP8B1 SUDS3 TMEM101 NR1D2 UST TXNDC16 SLC61A1 BUB3 PCNX4 PDE1C RAI1 HOXB6 PLEKHA5
COA5 SLC11A2 TANK CKAP2 LIMS2 COL27A1 PRP4K GLMN UGP2 JPH2 ZMPSTE24 NGF WDR47 NEK2 ECT2 THAP1 EEF1A2 FERMT2
